GO term: RNA helicase activity
Species: Xenopus laevis
Database: Gene Ontology annotations
Description: Unwinding of an RNA helix, driven by ATP hydrolysis.
Identifier: GO:0003724
Synonyms: ATP-dependent RNA helicase activity
Parent terms: is a helicase activity; is a ATP-dependent activity, acting on RNA; is a catalytic activity, acting on RNA
Child terms with annotated genes: 5'-3' RNA helicase activity (2); 3'-5' RNA helicase activity (2)
Aspect: molecular function
Evidence codes: IDA direct assay; IEA electronic annotation; ISS sequence or structural similarity

Genes annotated directly (1):
- ddx6.L (DEAD-box helicase 6 L homeolog): enables, IDA PMID:9023105; IEA

Genes annotated directly: enables, IEA (76):
aqr.L, ddx10.S, ddx17.L, ddx18.L, ddx18.S, ddx19b.L, ddx19b.S, ddx20.L, ddx23.L, ddx23.S, ddx24.L, ddx27.L, ddx28.L, ddx31.L, ddx39a.L, ddx39a.S, ddx39b.L, ddx3x.L, ddx3x.S, ddx4.L, ddx4.S, ddx41.L, ddx42.L, ddx42.S, ddx43.L,
ddx46.L, ddx47.L, ddx49.L, ddx49.S, ddx5.L, ddx5.S, ddx51.L, ddx52.L, ddx52.S, ddx54.L, ddx54.S, ddx55.S, ddx56.L, ddx56.S, ddx59.L, ddx6.S, dhx15.S, dhx16.S, dhx29.L, dhx30.L, dhx30.S, dhx32.L, dhx33.L, dhx35.S, dhx36.L,
dhx36.S, dhx38.L, dhx38.S, dhx40.S, dhx57.L, dhx58.L, dhx58.S, dhx9.S, eif4a1.L, eif4a1.S, eif4a2.L, ifih1.L, ighmbp2.L, mov10.L, mov10l1.L, mtrex.L, mtrex.S, rigi.L, snrnp200.S, supv3l1.S, tdrd12.L, tdrd9.L, upf1.L, upf1.S, XB5951253.L,
ythdc2.L

Genes annotated directly: enables, IEA; ISS (5):
- ddx1.L (DEAD/H-box helicase 1 L homeolog)
- ddx21.L (DEAD-box helicase 21 L homeolog)
- ddx25.L (DEAD-box helicase 25 L homeolog)
- ddx21.S (DEAD-box helicase 21 S homeolog)
- dhx9.L (DEAH-box helicase 9 L homeolog)
